Gene list: erstress
Species: Homo sapiens
Database: Harmonizome dataset GeneRIF Biological Term Annotations
Set type: biological term
Association: gene-biological term associations from literature-supported statements describing functions of genes
Measurement: association by literature curation

Genes (8):
- ATF6 (activating transcription factor 6)
- BAG1 (BAG cochaperone 1)
- BCL2 (BCL2 apoptosis regulator)
- EPM2A (EPM2A glucan phosphatase, laforin)
- HSPA5 (heat shock protein family A (Hsp70) member 5)
- NHLRC1 (NHL repeat containing E3 ubiquitin protein ligase 1)
- RAC1 (Rac family small GTPase 1)
- RTN3 (reticulon 3)
